Noc2p-Noc3p complex
Xenopus tropicalis, Gene Ontology annotations

A heterodimer associated with 66S preribosomes; predominantly nucleoplasmic, but also locates to the nucleolus; involved in ribosomal large subunit biogenesis.

Identifier: GO:0030691
Parent terms: is a Noc complex; part of preribosome, large subunit precursor
Aspect: cellular component
Evidence codes: IBA biological aspect of ancestor

Genes annotated directly (1):
- noc2l (NOC2-like nucleolar associated transcriptional repressor): part of, IBA
